METTL15 (Homo sapiens): relations recorded in curated interaction databases

METTL15 interacts with AARS2 (BioGRID) [PMID 34079125]; ACAD9 (BioGRID) [PMID 32877691]; ACAT1 (BioGRID) [PMID 32877691]; ACOT1 (BioGRID) [PMID 32877691]; ACOT2 (BioGRID) [PMID 32877691]; ACSM5 (BioGRID) [PMID 33961781]; AFG3L2 (BioGRID) [PMID 32877691]; AK4 (BioGRID) [PMID 33961781]; AMACR (BioGRID) [PMID 33961781]; ANAPC16 (BioGRID) [PMID 33961781]; ANGEL2 (BioGRID) [PMID 32877691]; APLNR (IntAct/BioGRID) [PMID 28514442, 33961781]; ATP5F1B (BioGRID) [PMID 32877691]; ATP5F1D (BioGRID) [PMID 32877691]; ATP5IF1 (BioGRID) [PMID 32877691]; ATP5MF-PTCD1 (BioGRID) [PMID 32877691]; ATP5PB (BioGRID) [PMID 32877691, 33961781]; ATP5PF (BioGRID) [PMID 32877691]; ATP6V1C2 (BioGRID) [PMID 33961781]; ATPAF1 (BioGRID) [PMID 32877691]; AUH (BioGRID) [PMID 32877691]; BCS1L (BioGRID) [PMID 32877691]; BSCL2 (BioGRID) [PMID 33961781]; BSG (IntAct/BioGRID) [PMID 26186194, 28514442, 33961781]; C1QBP (BioGRID) [PMID 32877691].
METTL15 interacts with CAB39L (BioGRID) [PMID 33961781]; CARS2 (BioGRID) [PMID 32877691]; CASP6 (IntAct) [PMID 32814053]; CD70 (IntAct/BioGRID) [PMID 28514442, 33961781]; CD79A (IntAct/BioGRID) [PMID 28514442, 33961781]; CFH (BioGRID) [PMID 34943047]; CFTR (IntAct) [PMID 36012204]; CIDEC (IntAct/BioGRID) [PMID 32296183]; CLPP (BioGRID) [PMID 32628020]; COQ5 (BioGRID) [PMID 32877691]; COX8A (BioGRID) [PMID 34079125]; CRLF2 (BioGRID) [PMID 33961781]; CS (BioGRID) [PMID 32877691, 34079125]; CSTF2 (IntAct/BioGRID) [PMID 32296183]; CUL3 (IntAct/BioGRID) [PMID 21145461]; CXCR4 (BioGRID) [PMID 33961781]; DAP3 (BioGRID) [PMID 32877691]; DBT (BioGRID) [PMID 32877691]; DDX28 (BioGRID) [PMID 32877691]; DHX30 (BioGRID) [PMID 32877691]; DLAT (BioGRID) [PMID 32877691]; DLST (BioGRID) [PMID 32877691]; DMWD (IntAct) [PMID 32814053]; DVL2 (BioGRID) [PMID 36398662]; ECHS1 (BioGRID) [PMID 32877691].
METTL15 interacts with EIF2S3 (IntAct) [PMID 32814053]; ELAC2 (BioGRID) [PMID 32877691]; EMILIN1 (IntAct/BioGRID) [PMID 28514442, 33961781]; ERAL1 (BioGRID) [PMID 32877691]; ETFA (BioGRID) [PMID 32877691]; ETFB (BioGRID) [PMID 32877691]; EXD2 (BioGRID) [PMID 32877691]; FAHD1 (BioGRID) [PMID 33961781]; FANCL (IntAct/BioGRID) [PMID 32296183]; FASTKD2 (BioGRID) [PMID 32877691]; FAXC (BioGRID) [PMID 33961781]; FBXO45 (BioGRID) [PMID 33961781]; FCN3 (BioGRID) [PMID 33961781]; FGFR1OP2 (BioGRID) [PMID 33961781]; FHIP2B (IntAct) [PMID 34882091]; FKBP1A (IntAct) [PMID 32814053]; GADD45GIP1 (BioGRID) [PMID 32877691]; GATD3 (BioGRID) [PMID 32877691]; GLS (BioGRID) [PMID 32877691]; GLYCTK (IntAct/BioGRID) [PMID 32296183]; GPR182 (BioGRID) [PMID 33961781]; GPR45 (BioGRID) [PMID 33961781]; GRSF1 (BioGRID) [PMID 32877691]; GTPBP10 (BioGRID) [PMID 32877691]; GUF1 (BioGRID) [PMID 32877691].
METTL15 interacts with GYPB (IntAct/BioGRID) [PMID 28514442, 33961781]; HADH (BioGRID) [PMID 32877691]; HADHA (BioGRID) [PMID 32877691]; HECTD1 (BioGRID) [PMID 33961781]; HIF1A (BioGRID) [PMID 27320910]; HINT2 (BioGRID) [PMID 32877691]; HNRNPAB (BioGRID) [PMID 32877691]; HNRNPDL (BioGRID) [PMID 32877691]; HNRNPL (BioGRID) [PMID 28611215, 32877691]; HNRNPR (BioGRID) [PMID 32877691]; HNRNPUL1 (BioGRID) [PMID 32877691]; HOXC8 (IntAct/BioGRID) [PMID 32296183]; IARS2 (BioGRID) [PMID 32877691]; IBA57 (BioGRID) [PMID 32877691]; IBSP (BioGRID) [PMID 33961781]; IL13RA2 (IntAct/BioGRID) [PMID 28514442, 33961781]; KBTBD7 (IntAct/BioGRID) [PMID 28514442, 33961781]; KGD4 (BioGRID) [PMID 32877691]; KIR2DS5 (BioGRID) [PMID 33961781]; KIR3DL2 (IntAct/BioGRID) [PMID 28514442, 33961781]; KLHL22 (IntAct/BioGRID) [PMID 28514442, 33961781]; KLRC1 (BioGRID) [PMID 33961781]; LAMP2 (IntAct) [PMID 32814053]; LAMP3 (IntAct/BioGRID) [PMID 28514442, 33961781]; LETM1 (BioGRID) [PMID 32877691].
METTL15 interacts with LIPT1 (IntAct/BioGRID) [PMID 26186194, 28514442, 33961781]; LRPPRC (BioGRID) [PMID 32877691]; LYRM4 (BioGRID) [PMID 32877691]; MAGEA8 (BioGRID) [PMID 33961781]; MALSU1 (BioGRID) [PMID 33961781]; MAPKBP1 (IntAct/BioGRID) [PMID 32296183]; MAS1 (IntAct/BioGRID) [PMID 28514442, 33961781]; MDH2 (BioGRID) [PMID 32877691]; MILR1 (BioGRID) [PMID 33961781]; MLNR (BioGRID) [PMID 33961781]; MMAB (BioGRID) [PMID 32877691]; MND1 (BioGRID) [PMID 33961781]; MRM1 (BioGRID) [PMID 33961781]; MRM3 (BioGRID) [PMID 32877691]; MRPL1 (BioGRID) [PMID 32877691]; MRPL10 (BioGRID) [PMID 32877691]; MRPL12 (BioGRID) [PMID 32877691]; MRPL13 (BioGRID) [PMID 32877691]; MRPL15 (BioGRID) [PMID 32877691]; MRPL17 (BioGRID) [PMID 32877691]; MRPL19 (BioGRID) [PMID 32877691]; MRPL2 (BioGRID) [PMID 32877691]; MRPL20 (BioGRID) [PMID 32877691]; MRPL21 (BioGRID) [PMID 32877691]; MRPL22 (BioGRID) [PMID 32877691].
METTL15 interacts with MRPL23 (BioGRID) [PMID 32877691]; MRPL24 (BioGRID) [PMID 32877691]; MRPL27 (BioGRID) [PMID 32877691]; MRPL28 (BioGRID) [PMID 32877691]; MRPL3 (BioGRID) [PMID 32877691]; MRPL30 (BioGRID) [PMID 32877691]; MRPL37 (BioGRID) [PMID 32877691]; MRPL38 (BioGRID) [PMID 32877691, 33961781]; MRPL39 (BioGRID) [PMID 32877691]; MRPL4 (BioGRID) [PMID 32877691]; MRPL40 (BioGRID) [PMID 32877691]; MRPL41 (BioGRID) [PMID 32877691]; MRPL42 (BioGRID) [PMID 32877691]; MRPL43 (BioGRID) [PMID 32877691]; MRPL44 (BioGRID) [PMID 32877691]; MRPL45 (BioGRID) [PMID 32877691]; MRPL46 (BioGRID) [PMID 32877691]; MRPL47 (BioGRID) [PMID 32877691]; MRPL48 (BioGRID) [PMID 32877691]; MRPL49 (BioGRID) [PMID 32877691]; MRPL50 (BioGRID) [PMID 32877691]; MRPL53 (BioGRID) [PMID 32877691]; MRPL55 (BioGRID) [PMID 32877691]; MRPL58 (BioGRID) [PMID 32877691]; MRPL9 (BioGRID) [PMID 32877691].
METTL15 interacts with MRPS10 (BioGRID) [PMID 32877691]; MRPS11 (BioGRID) [PMID 32877691]; MRPS14 (BioGRID) [PMID 32877691]; MRPS16 (BioGRID) [PMID 32877691]; MRPS17 (BioGRID) [PMID 32877691]; MRPS18A (BioGRID) [PMID 32877691]; MRPS18B (BioGRID) [PMID 32877691]; MRPS18C (BioGRID) [PMID 32877691, 33961781]; MRPS2 (BioGRID) [PMID 32877691]; MRPS21 (BioGRID) [PMID 32877691]; MRPS22 (BioGRID) [PMID 32877691]; MRPS23 (BioGRID) [PMID 32877691]; MRPS24 (BioGRID) [PMID 32877691]; MRPS25 (BioGRID) [PMID 32877691]; MRPS26 (BioGRID) [PMID 32877691]; MRPS27 (BioGRID) [PMID 32877691]; MRPS28 (BioGRID) [PMID 32877691]; MRPS30 (BioGRID) [PMID 32877691]; MRPS31 (BioGRID) [PMID 32877691]; MRPS33 (BioGRID) [PMID 32877691]; MRPS34 (BioGRID) [PMID 32877691]; MRPS35 (BioGRID) [PMID 32877691]; MRPS5 (BioGRID) [PMID 32877691]; MRPS6 (BioGRID) [PMID 32877691]; MRPS7 (BioGRID) [PMID 32877691].
METTL15 interacts with MRPS9 (BioGRID) [PMID 32877691]; MRRF (BioGRID) [PMID 32877691]; MSRB3 (IntAct/BioGRID) [PMID 32296183]; MTERF3 (BioGRID) [PMID 32877691]; MTG2 (BioGRID) [PMID 32877691]; MTIF2 (BioGRID) [PMID 32877691]; MTNAP1 (BioGRID) [PMID 32877691]; MTRES1 (BioGRID) [PMID 32877691]; MTRFR (BioGRID) [PMID 32877691]; MVB12B (IntAct/BioGRID) [PMID 26186194, 28514442, 33961781]; MYCBP2 (BioGRID) [PMID 32877691]; NDUFA12 (BioGRID) [PMID 32877691]; NDUFA2 (BioGRID) [PMID 32877691]; NDUFA5 (BioGRID) [PMID 32877691]; NDUFA6 (BioGRID) [PMID 32877691]; NDUFA7 (BioGRID) [PMID 32877691]; NDUFA9 (BioGRID) [PMID 32877691]; NDUFAB1 (BioGRID) [PMID 32877691]; NDUFAF1 (BioGRID) [PMID 32877691]; NDUFAF2 (BioGRID) [PMID 32877691]; NDUFAF4 (BioGRID) [PMID 32877691]; NDUFS1 (BioGRID) [PMID 32877691]; NDUFS2 (BioGRID) [PMID 32877691]; NDUFS3 (BioGRID) [PMID 32877691]; NDUFS4 (BioGRID) [PMID 32877691].
METTL15 interacts with NDUFS5 (BioGRID) [PMID 33961781]; NDUFS6 (BioGRID) [PMID 32877691]; NDUFS7 (BioGRID) [PMID 32877691]; NDUFS8 (BioGRID) [PMID 32877691]; NDUFV1 (BioGRID) [PMID 32877691]; NDUFV2 (BioGRID) [PMID 32877691]; NDUFV3 (BioGRID) [PMID 32877691]; NEK6 (IntAct/BioGRID) [PMID 32296183]; NFS1 (BioGRID) [PMID 32877691]; NME4 (BioGRID) [PMID 32877691]; NT5DC2 (BioGRID) [PMID 32877691]; OGDH (BioGRID) [PMID 32877691]; OPRL1 (BioGRID) [PMID 33961781]; OXA1L (BioGRID) [PMID 32877691]; PAM16 (BioGRID) [PMID 32877691]; PDE12 (BioGRID) [PMID 32877691]; PDHA1 (BioGRID) [PMID 32877691, 34079125]; PDHB (BioGRID) [PMID 32877691]; PDK1 (BioGRID) [PMID 32877691]; PDK3 (BioGRID) [PMID 32877691]; PDPR (BioGRID) [PMID 32877691]; PEF1 (IntAct/BioGRID) [PMID 32296183]; PHB1 (BioGRID) [PMID 32877691]; PLEKHA4 (BioGRID) [PMID 31091453]; PMPCA (BioGRID) [PMID 32877691].
METTL15 interacts with PNPLA1 (BioGRID) [PMID 33961781]; PNPT1 (BioGRID) [PMID 32877691]; POLDIP2 (BioGRID) [PMID 32877691]; POLRMT (BioGRID) [PMID 32877691]; PPIF (BioGRID) [PMID 32877691]; PPP4R2 (BioGRID) [PMID 33961781]; PRKAR1A (BioGRID) [PMID 33961781]; PROP1 (IntAct/BioGRID) [PMID 32296183]; PRORP (BioGRID) [PMID 32877691]; PSCA (BioGRID) [PMID 33961781]; PTCD3 (BioGRID) [PMID 32877691]; PTH2R (BioGRID) [PMID 33961781]; PYCR1 (BioGRID) [PMID 32877691, 33961781]; PYCR2 (BioGRID) [PMID 32877691]; QKI (BioGRID) [PMID 33961781]; QRSL1 (BioGRID) [PMID 32877691, 33961781]; RAN (IntAct) [PMID 32814053]; RBFA (IntAct/BioGRID) [PMID 28514442, 32877691, 33961781]; RBMX (BioGRID) [PMID 32877691]; RNF31 (BioGRID) [PMID 33961781]; RPUSD4 (BioGRID) [PMID 32877691]; RTN4IP1 (BioGRID) [PMID 32877691]; SARS1 (IntAct) [PMID 32814053]; SHC2 (BioGRID) [PMID 33961781]; SHMT2 (BioGRID) [PMID 32877691].
METTL15 interacts with SLAIN2 (BioGRID) [PMID 33961781]; SLC15A1 (IntAct/BioGRID) [PMID 28514442, 33961781]; SLC2A12 (IntAct/BioGRID) [PMID 28514442, 33961781]; SLCO1B1 (BioGRID) [PMID 33961781]; SLIRP (BioGRID) [PMID 32877691]; SPAG8 (IntAct/BioGRID) [PMID 32296183]; SPRED1 (IntAct) [PMID 32814053]; STOML2 (BioGRID) [PMID 32877691]; STRN3 (BioGRID) [PMID 33961781]; SUCLA2 (BioGRID) [PMID 32877691]; SYNCRIP (BioGRID) [PMID 32877691]; TACO1 (BioGRID) [PMID 32877691]; TBRG4 (BioGRID) [PMID 32877691]; TEFM (BioGRID) [PMID 32877691]; TFAM (BioGRID) [PMID 32877691]; TIMM44 (BioGRID) [PMID 32877691]; TMEM51 (BioGRID) [PMID 33961781]; TRIP13 (IntAct/BioGRID) [PMID 25416956, 32296183]; TRMT10C (BioGRID) [PMID 32877691]; TRMT61B (BioGRID) [PMID 32877691]; TRUB2 (BioGRID) [PMID 32877691]; TSFM (BioGRID) [PMID 32877691]; TUFM (BioGRID) [PMID 32877691]; TWNK (BioGRID) [PMID 32877691]; UBR2 (BioGRID) [PMID 25582440].
METTL15 interacts with USHBP1 (IntAct/BioGRID) [PMID 32296183]; VAC14 (IntAct/BioGRID) [PMID 32296183]; VARS2 (BioGRID) [PMID 32877691]; VWA8 (BioGRID) [PMID 32877691]; YARS2 (BioGRID) [PMID 33961781]; ZIM2 (BioGRID) [PMID 33961781]; ZNF8 (BioGRID) [PMID 33961781]; ZRANB1 (BioGRID) [PMID 35944360].